Episodic hyperhidrosis
Homo sapiens, Enrichr library DisGeNET

Set type: genes associated with a disease
Resource: https://www.disgenet.org

Genes (17):
- KIF1A (kinesin family member 1A)
- SCN9A (sodium voltage-gated channel alpha subunit 9)
- SDHD (succinate dehydrogenase complex subunit D)
- SDHAF2 (succinate dehydrogenase complex assembly factor 2)
- SDHC (succinate dehydrogenase complex subunit C)
- VHL (von Hippel-Lindau tumor suppressor)
- KIF1B (kinesin family member 1B)
- MDH2 (malate dehydrogenase 2)
- RETREG1 (reticulophagy regulator 1)
- RET (ret proto-oncogene)
- FH (fumarate hydratase)
- ELP1 (elongator acetyltransferase complex subunit 1)
- WNK1 (WNK lysine deficient protein kinase 1)
- TMEM127 (transmembrane protein 127)
- SDHB (succinate dehydrogenase complex iron sulfur subunit B)
- SDHA (succinate dehydrogenase complex flavoprotein subunit A)
- MAX (MYC associated transcriptional regulator X)
